Compounds and their targets, Probes & Drugs
Organism: Homo sapiens
Each line gives the genes, then the name.

GAA (biochemical pActivity 4.4); FTL (biochemical pActivity 4.55); SMN1 (biochemical pActivity 5.65) -> PD227157
GAA (biochemical pActivity 4.4); FTL (biochemical pActivity 4.6) -> WAY-270896
GAA (biochemical pActivity 4.4); HSD17B10 (biochemical pActivity 5.1); AMPC (biochemical pActivity 5.7) -> WAY-330381
GAA (biochemical pActivity 4.4); HTT (biochemical pActivity 4.85); AMPC (biochemical pActivity 4.15) -> PD231186
GAA (biochemical pActivity 4.4); KDM4E (biochemical pActivity 4.5); CA2 (biochemical pActivity 9.21) -> PD006248
GAA (biochemical pActivity 4.4); SMN1 (biochemical pActivity 6.1); TGR (biochemical pActivity 4.05) -> PD232608
GAA (biochemical pActivity 4.4); TDP1 (biochemical pActivity 4.55) -> PROPAZINE
GAA (biochemical pActivity 4.45) -> WAY-624571
GAA (biochemical pActivity 4.45); ALDH1A1 (biochemical pActivity 4.4); LMNA (biochemical pActivity 4.5) -> WAY-333254
GAA (biochemical pActivity 4.45); GLA (biochemical pActivity 4.45) -> irinotecan
GAA (biochemical pActivity 4.45); HSD17B10 (biochemical pActivity 4.5); ALDH1A1 (biochemical pActivity 4.6) -> PD230101
GAA (biochemical pActivity 4.45); MAPT (biochemical pActivity 4.6); THRB (biochemical pActivity 5.25) -> PD231106
GAA (biochemical pActivity 4.46) -> (-)-pinoresinol
GAA (biochemical pActivity 4.5) -> WAY-326843
GAA (biochemical pActivity 4.5) -> PD226016
GAA (biochemical pActivity 4.5) -> PD228853
GAA (biochemical pActivity 4.5); ALDH1A1 (biochemical pActivity 4.95) -> PD227857
GAA (biochemical pActivity 4.5); M1AAP (biochemical pActivity 4.29) -> WAY-329107
GAA (biochemical pActivity 4.5); NPSR1 (biochemical pActivity 5.2) -> WAY-353843
GAA (biochemical pActivity 4.5); RORC (biochemical pActivity 4.7); FTL (biochemical pActivity 4.4) -> WAY-625371
GAA (biochemical pActivity 4.5); RORC (biochemical pActivity 5.7); TP53 (biochemical pActivity 4.5) -> PD227471
GAA (biochemical pActivity 4.5); THRB (biochemical pActivity 4.65) -> PD230650
GAA (biochemical pActivity 4.55); KDM4E (biochemical pActivity 4.95) -> PD232804
GAA (biochemical pActivity 4.55); POLB (biochemical pActivity 4.75); APEX1 (biochemical pActivity 5.35) -> Schaftoside
GAA (biochemical pActivity 4.55); RORC (biochemical pActivity 4.45); KDM4E (biochemical pActivity 4.55) -> WAY-323978
GAA (biochemical pActivity 4.55); THRB (biochemical pActivity 7.45) -> AUSTRALINE HYDROCHLORIDE
GAA (biochemical pActivity 4.55); TSHR (biochemical pActivity 5.2) -> WAY-313199
GAA (biochemical pActivity 4.6) -> Isohomovanillic acid
GAA (biochemical pActivity 4.6); ALDH1A1 (biochemical pActivity 4.75) -> PD230053
GAA (biochemical pActivity 4.6); NS1 (biochemical pActivity 5.45); FTL (biochemical pActivity 4.4) -> WAY-312190
GAA (biochemical pActivity 4.6); POLB (biochemical pActivity 4.6); RORC (biochemical pActivity 4.95) -> DHPA
GAA (biochemical pActivity 4.65); LMNA (biochemical pActivity 4.7) -> WAY-640666
GAA (biochemical pActivity 4.65); MAPT (biochemical pActivity 6.0); ATM (biochemical pActivity 4.45) -> Macelignan
GAA (biochemical pActivity 4.65); SMN1 (biochemical pActivity 4.95); MAPT (biochemical pActivity 4.55) -> PD233694
GAA (biochemical pActivity 4.68); DRD4 (biochemical pActivity 5.0); ALDH1A1 (biochemical pActivity 4.8) -> WAY-388943
GAA (biochemical pActivity 4.7); HTT (biochemical pActivity 5.7) -> PD220761
GAA (biochemical pActivity 4.7); RORC (biochemical pActivity 4.45) -> TOSIFEN
GAA (biochemical pActivity 4.72); POLB (biochemical pActivity 4.1); KDM4E (biochemical pActivity 4.4) -> WAY-344687
GAA (biochemical pActivity 4.73) -> Alpha-7-Deoxyhomonojirimycin
GAA (biochemical pActivity 4.75) -> PD148040
